# ATF3 (activating transcription factor 3) (part 6 of 8)

Organism: Homo sapiens
Source: GTRD 20.06
Method: at least one ChIP-seq meta-cluster of the factor in the promoter, -1000 to +100 bp from the transcription start site

Bound genes, continued:
KIF11, ISCA2, YTHDC1, BARHL1, ENSG00000261017, ZNF532, ENSG00000259493, COA4, LOC729654, MED14, ENSG00000231533, COX8A, PRSS36, LINC00485, ENSG00000264057, FMR1, BISPR, TMEM184B, SPINK9, ENSG00000258311, ENSG00000267265, SLC3A2, BOC, ZNF382, HOOK2,
ENSG00000259144, OTUD7A, ZMYND12, ENSG00000224988, MARF1, SLC25A18, ENSG00000234233, DHH-AS1, NPIPB8, CFAP36, HMGB1P35, DNTTIP1, NOS3, SGMS2, RPL7AP83, LYN, ENSG00000278144, ARL2-SNX15, PAFAH2, LOC105372435, MIR4716, ENSG00000283549, INTS11, FMO1, PICSAR,
ZNF695, ZNF134, KIAA0825, AL391119.1, SRC, LMAN2, TRIM22, ENSG00000254727, TM4SF19, AMZ2P1, NFKB2, SLC25A3, EDRF1, PIWIL4, RYR1, COX7CP3, STT3B, GLB1L2, ACADM, TIPARP, MIR589, GPR3, AP003119.3, NDUFA7, PVALB,
DHX34, ENSG00000176124, GIPC1, TTPA, GNB1L, CKLF, RAP2C, PIGV, ADAM29, ENSG00000250711, NCKAP1, ENSG00000251569, SNAPC3, ENSG00000203363, AGXT, RANGRF, NKAPL, CES2, LYSMD2, ENSG00000256704, MYB, CCNL2, CPNE8, MIR212, ATP6V0D1,
LYL1, NAE1, IL17REL, CACNG8, TPP1, NOB1, ENSG00000270149, RUSC1, SLC38A1, JAZF1, ARIH2, TRGV4, NXNL2, NEK10, PPIA, ENSG00000255641, ENSG00000237863, NUDT22, LOC124902178, FARS2, PRKG1-AS1, RO60, H3-5, ANAPC16, AC121338.1,
RTP3, ELF3, ETHE1, ENSG00000214439, STAG1-DT, TANK, SETD9, KIAA1328, CCSER1, UBE2O, DYNC1I2, AC015631.1, TLE4, AC093424.1, AC079305.3, ENSG00000227742, MT1X, MTO1, OGA, RPS2P46, PEX11A, RRP9, RNU6-993P, FAM86C1P, SLC22A4,
PDE4DIP, ENSG00000197214, MIR3973, SURF2, AC087521.3, LOX, PRSS22, GABPB1, ENSG00000215452, ENSG00000269303, PRKCD, WDR31, FAM216A, ENSG00000258570, TM6SF2, PPM1D, RNU6-707P, NCOR2, CASD1, ENSG00000229758, BMP2, INPP5J, RNY4P30, ENSG00000268186, HEXA-AS1,
LINC01895, AC079174.1, GATD1, CYP4F12, ZNF507, EBF4, AC114956.1, ENSG00000254929, C15orf62, AC008572.1, CA5B, PPRC1, UMPS, KIAA0513, LOC100422399, YDJC, RPL9, ADAMTS13, LINC01619, RN7SKP175, DNAJB14, SLC35F2, PEX2, ORMDL2, SMCO2,
RGPD3, HOXA6, SULT6B1, MIR124-1HG, AC011601.1, METTL25, DDX10, RCAN1, ENSG00000235237, ELOVL3, LIG4, CIAO1, ABCA10, ADRA2A, PARP4, PRKN, LARP6, NACA, ABHD2, SPNS3, SERPINA7, FAM124B, SCLY, AL121583.1, LILRA2,
RERG, ZNF669, GREB1, ENSG00000273472, PON2, C10orf143, ACTL6A, SEPTIN7, CCDC163, ZNF417, ZSCAN2, AMPD2, ENSG00000227110, SEH1L, LOC124902629, FRG1, AL359258.2, ST3GAL5, MED20, PDCD2L, ENSG00000186448, ROGDI, PNKD, TM9SF3, AMH,
CDKL1, EEF2, AC112907.1, CAVIN4, TRIQK, CLEC4GP1, F11, SDHAP1, ABHD14B, LY96, TAB2, COX10-DT, ENSG00000279865, ESYT3, AC123595.1, RBM10, KDM2B, UQCC6, INTS12, PIP4P1, ENSG00000238045, AC006581.1, ENSG00000180867, MLKL, ZNF563,
AQP6, GGACT, UFSP2, LINC02613, AL139142.1, MIR5696, ENSG00000259424, PLIN5, TRAV8-2, ILF3, HIP1, AL161937.1, IFRD1, HSPA7, TBC1D19, JAK3, DENND1A, GYS1, ADAMTS18, AC013356.3, RASD1, LINC02418, POLR3H, KIF1B, EEIG1,
SNORD28, ENSG00000270775, CBR1, C2orf92, BMPER, PRDM10-DT, ENSG00000282840, EMP3, MAPKAPK2, ENSG00000276302, RNF135, RN7SKP193, MXRA7, H2AC7, ADCY6, PRSS35, ALDH4A1, ENSG00000257883, ZKSCAN2-DT, RPL21P45, BCR, RXRB, LOC124900476, MED15, AL008718.2,
DTX3L, CTSL, LL0XNC01-250H12.3, ENSG00000273654, AC007001.1, MIR4787, ENSG00000279827, SCN4A, ERF, CRBN, CCDC74BP1, ZC3H14, PHLPP2, CARS2, ATF7, AL359317.1, NCF2, CCDC125, YAE1, GPCPD1, IDNK, RAB39A, SERPINF1, MARK2P14, WDR90,
PRAME, ST13, ENSG00000233255, RTN4, MYH7B, KCNK6, ALOXE3, CRAT, CTSH, TMEM35B, TPCN1, SMC1B, LMO7, INVS, MTURN, RBM11P1, ENSG00000236514, BCL2L12, LOC101927793, SEC11C, TPST2, ENSG00000254678, ENSG00000203709, DMPK, ENSG00000226666,
SLC25A36, TEKT3, NINJ2, CCDC13, TRMT10B, MIR4453HG, AP005482.3, ENSG00000243501, ENSG00000266364, HR, TASP1, ENSG00000259115, SNORD95, DSCR9, ENSG00000254842, PACSIN3, LOC100128833, XIAP, GOLPH3L, RPS6KA2-IT1, JDP2, RNU6-554P, PRMT6, ZNF486, SRFBP1,
ZNF48, AL358790.1, TRAV3, SRXN1, PDSS1, RPS15AP29, ASB10, RPS27, AC007349.1, KRT8, GPR176-DT, DHRS12, FHIP1A, CFAP100, MROH6, ENSG00000278993, STARD10, HLA-L, AC093911.1, ENSG00000271428, CFDP1, UNC79, ATP1B3, DMAC2, DLX4,
SPG11, ATF6-DT, OXA1L-DT, KLF16, ADH4, RAD17, EIF1, NKILA, RRP8, HIPK1, LOC642474, TCF24, ZNF540, ENSG00000253234, AC025271.3, RNU6-363P, ENSG00000231138, SPTSSA, NR1D2, DDX23, VCPIP1, TMEM98, DPY19L2P2, MT-TP, ENSG00000235408,
ENSG00000240002, RPL32P27, CCNC, POLM, BNIP1, MTBP, PPP1R3F, FERMT3, AL034548.1, RTL6, ATP6V0D1-DT, IL20RB, FANCA, KLK15, TLNRD1, RNF43, NFIL3, ENSG00000239899, SLC6A7, NLRP12, HNRNPM, AC106732.1, ENSG00000215447, DDX39B, CDC42EP4,
KIF23, ENSG00000244573, OSGEPL1, AL645924.1, DOCK8-AS1, ZSCAN21, ESM1, RN7SL484P, BHMT2, VPS13A, TDH, TMED1, MAPK8IP2, WDR11-DT, TBX10, PPA1, RNU6-813P, ENSG00000236187, RPS10, CIB2, OR7E162P, NPM3, NPTN, ENSG00000197943, RGS4,
LINC02739, STK40, CCDC50, HGD, LINC01692, CENATAC, LOC124900197, FO704657.1, RRAGD, KYNU, BPIFC, VWA1, ENSG00000120341, AL022724.2, PTP4A1, OGFOD2, TOP3B, CLIC1, EPHB2, GPR108, RNH1, CCL24, CSRNP2, LINC00523, CHST11,
ENSG00000279022, AUTS2, ZNF623, HDAC9, ENSG00000235101, ENSG00000255672, TENT5C, IP6K1, ENSG00000279381, DOCK5, KDF1, FAXDC2, SLC41A3-AS1, SAPCD2, LOC105374971, C2CD2, DVL2, ENSG00000213026, RNU6-1102P, LRRC53, SCAND3, RET, PTRH2, LINC02273, ATOSA,
ANXA7, GRK3-AS1, ZNF283, ADAMTS20, HPS5, TNRC6C-AS1, AF233439.2, AIG1, AC012409.1, SOCS2-AS1, HIST1H3C, OCA2, ENSG00000239985, ENSG00000233170, PCCA, ZC3H13, ALG10B, ENSG00000253213, SNAI3, ENSG00000272057, SHMT1, SEPTIN12, KCNJ12, MTPN, RIPPLY3,
CYFIP1, H2AC6, FAAH, ENSG00000273189, TPK1, URAHP, MANF, WDR83, SLC22A31, C1orf159, TCTN1, IGBP1, SAXO2, TEX15, GPR37L1, FAT1, ENSG00000256292, SEC1P, RPP14, ART5, KAZN, ENSG00000251161, ENSG00000278009, AL353708.1, TPRXL,
GFPT2, FAM131C, SLC12A9-AS1, TPGS2, HMGB1P7, ENSG00000258017, ENSG00000276609, CXCL17, USP14, PRORP, APOL6, SLC28A2-AS1, LOC124901165, TMEM274P, MCAT, PPIL2, ESAM-AS1, ENSG00000254275, STAG1, SWI5, ENSG00000231113, TGILR, LETM1, U2AF2, DUSP13B,
DIO2-AS1, FP565171.1, ZNF34, ESCO2, STK11, BCAR1, SLC5A6, VIRMA-DT, ENSG00000253258, DNAJB5-DT, MYO1B, KLHL35, TRMT5, CEACAM7, DNAJC25, TOGARAM2, SCG3, ABHD4, ZNF385A, AKR1D1, IFT46, WDCP, AC012676.3, ZKSCAN7, ENSG00000232897,
YAF2, ENSG00000279609, BX470209.2, ENSG00000250362, LPAR5, DDAH2, AZI2, GAB3, RN7SL740P, PRR15, ZNF165, SFTPC, AC009950.1, VTRNA1-1, LRP2BP, DTX1, RPL10, HMOX1, STAT5B, MEIKIN, AL583722.1, ARL4C, LOC100129434, DMRT1, ARHGAP33,
PFKFB1, MMP10, MLLT1, AC099524.1, FPR2, CFHR3, PCSK6, ENSG00000250106, MKLN1-AS, CARMIL2, ENSG00000214161, DNM1, MT-TW, SLC6A1-AS1, RBM18, SELENOF, ABCF3, AC008708.1, AC020658.5, MLF1, ELAVL2, SMIM36, TCEA1, AL662844.3, PRXL2A,
CST12P, ENSG00000233225, ADGRG1, RNU6-1154P, MSANTD2, ENSG00000235420, NIBAN3, PTK2, TIA1, ECH1, ENSG00000274884, TTC14, AP3M2, SCN2A, ENSG00000225259, GJD3, ALKBH7, ZSCAN20, HIPK2, KLB, RHBDF2, DNAJC18, PSMB8, RNU6-517P, SSPN-AS1,
CFAP90, SNORD114-20, ENSG00000259059, CD151, SIRAL2, LOC101928450, ENSG00000247317, CSH2, FHIP1A-DT, NPEPPS, ENSG00000268133, FTH1, TRBV12-2, ENSG00000259531, SLC49A3, CYBC1, PNRC2, ENSG00000258999, PLAC1, VAMP4, OIP5-AS1, GBA1LP, KIF1A, MIATNB, PRPSAP1,
AC005304.1, ENSG00000258752, TAPT1, LDAF1, LPGAT1-AS1, ENSG00000227195, TRPS1, LTN1, CFAP65-AS1, ENSG00000281620, PLIN4, MTERF1, ZNF493, TMT1A, NKTR, LRRN1, AL021920.1, ENSG00000219619, SF3B1, SACK1H, PANDAR, PARP6, RND2, ENSG00000246263, LOC105371129,
ENSG00000279183, SACS, ENSG00000228274, ENSG00000236325, ID1, ENSG00000259316, ZNF749, AC015936.2, YTHDF3, ENSG00000229360, SOD2, ENSG00000280530, CEP170B, TRIP12, ACTN1-DT, ZBTB17, CFAP119, KSR2, GNG3, ENSG00000254333, ZNF581, ENSG00000279412, TMEM50B, MUL1, TMEM267,
ATP6V1A, ENSG00000267530, RNA5SP283, MED31, ASCC2, APPBP2, VSNL1, PCGF3-AS1, EMC7, BRDT, CPSF6, KCNIP2, VAC14, DCAF7, DDX56, MKKS, MSC-AS1, GLDN, AC144836.1, AC005288.1, EXOSC10, PXYLP1, MSMO1, MIR6782, MYO15A,
LINC01233, ENSG00000253852, EARS2, ENSG00000259288, EMP2, SNORD25, ARAP2-AS1, ENSG00000253395, RN7SL244P, HMMR, AL138995.1, ENSG00000219222, FRMD8, PLA2G12B, AC104653.2, UPB1, DLX2, ZNF385D, KANK1-AS1, MIR4482, HSPA5P1, ZNF586, AC067960.1, ENSG00000283299, ENSG00000233292,
ZNF836, INGX, CANX, CCDC59, ENSG00000220139, PLEKHN1, GATAD1, GBA2, TOMM40P4, RPL35, RNASE7, ZFPM2, AL080248.1, CHST12, LSMEM1, ENSG00000220130, TAPT1-AS1, GGA3, CDC23, BANP, ENSG00000277602, TRMT112, ZXDB, AC138932.5, METTL23,
CEACAM19, NEU1, SAA1, CA14, BSDC1, AC100847.1, UGT1A3, ECHDC1, NUDCD3, CDH23-AS1, LSM14A, SH3BP5, RN7SL446P, EGR2, ADGRV1, EMILIN2, MT-TL1, REN, H3C8, HELB, CNPY1, BLVRA, GLI3, NORAD, GALR3,
RBM27-POU4F3, AC067969.2, TNS3, SDHAF3, MIR4322, ENSG00000279330, FXR2, CES3, ENSG00000254706, ENSG00000258881, ENSG00000243828, AL135902.2, UBR3, KLHL20, LAMC3, MRPS2, GOLGA5, AL157400.5, ENSG00000231294, SLC7A5P1, AL008635.1, AC008750.5, PIR, ENSG00000225506, PHC2,
RDH14, SRA1, ZNF230-DT, POLR2J2-UPK3BL1, FGF9, BST2, PLCB4, POGLUT3, RPS27AP4, GPATCH11, AC107884.2, ENSG00000250159, KREMEN2, DCAKD, CTSW, OGDHL, QTGAL, AC092265.1, MCTP1, APOC2, AC007563.2, FOXP4, MIDEAS, ENSG00000267147, SNX32,
AL132712.1, DAPL1, SLC67A1, MAP1B, TTLL5, GOLGA7, RPL22L1, CYP51A1-AS1, PCNAP4, AL391262.1, ENSG00000217825, CFLAR-AS1, TRAM1L1, RP2, BASP1, TMEM198B, AASS, MTLN, CSNK1G1, RRAS, KPNA2, SEC23IP, IL17D, SRSF4, AC074050.2,
AJ239322.2, MRPS23, JUNB, PTRHD1, RHBDD3, SYCE1, PPARGC1A, ENSG00000130703, CCDC61, CYMP-AS1, ENSG00000235513, RAC3, PPT2, MIR574, FBXO24, ELOVL4, AL118522.1, ENSG00000176243, PDYN-AS1, ACSM3, AC074327.1, AL122125.1, USP30, ADIPOR2, FOS,
ENSG00000231170, RPLP2, CTBP1, CELSR2, RNASEH1P1, MED9, GNB1-DT, CMTM6, IL6ST, AC098614.1, TRIM37, WDR35, ENSG00000224916, AC005837.4, LINC00906, RN7SL774P, TRGV9, PRR3, NFS1, ENSG00000267634, CTAGE10P, GPANK1, SLC22A15, YEATS4, PLEKHM3,
GNL3L, SUPV3L1, AC007491.1, MLH1, ENSG00000254348, MRPL9, HEYL, TMEM11, SECTM1, ZNF608, EIF4A1, RFC5, PLEKHJ1, ENSG00000267432, ZNF764, PNLIPRP2, PAK3, SNRPC, SH2D3C, KIF13A, VPS37D, ENSG00000223650, AMN1, AL161729.1, ZBTB22,
AL020996.1, LRRC1, SMIM15, RELB, OR2L5, SPMIP4, MYBL2, AC114488.3, LIF, GNG12-AS1, MYOF, AC003982.1, TSR1, PTPN22, KLC3, PSMA3, RPL27A, NAGPA-AS1, ENSG00000269458, EIF3F, CXCL12, AC012065.1, MSL1, DHX38, UBE2K,
FAM227B, NR2C1, LINC00642, ENSG00000271536, ENSG00000224467, SEPTIN7P11, RPL7L1P8, SNF8, GPR153, PIK3R3, RFNG, TMCC1-DT, RSPO3, DET1, AC092435.1, SIRPB2, SLC43A1, ENSG00000230084, MT-ND1, IL1RAP, PDE4D-AS1, GTF2H1, CAPN14, OLR1, AP000893.2,
ISG20, ENSG00000253227, ANAPC11, KIAA0930, AHCTF1, RNU1-5P, NAGK, POU2F2, DGCR8, ENSG00000269014, SCRIB, ACVR1B, JSRP1, PPP1R37, KLF5, MBD3L1, TOB1-AS1, DMC1, AFAP1L1, ASTE1, ELL3, SZRD1, SEMA4B, IGSF22, RNA5SP277,
FARS2-AS2, XRCC5, AC015722.1, RUBCN, RN7SKP130, ABLIM3, TBCC, USP46-DT, ENSG00000241539, MRPL32, ARL3, EPB41L2, SSPN, GPR155, HSD17B11, ENSG00000215067, AL161757.2, WRN, RWDD1, EPHX2, SMC2, UBE2F, HAUS5-DT, SFR1, FAM66C,
ZNF672, ENSG00000244627, PSD3, NTF4, IGSF3, MPHOSPH9, PBK, ELK3, SMARCA4, PXDN, RASA4B, PTRH1, KCNC3, AC080188.1, NHLRC3, ZNF451, PLEKHG4, ENSG00000224680, TMEM150B, RTL8B, USP19, PDGFB, PDE8B, TTC8, ZNF821,
RIC8A, C3orf62, CSF2RA, SSNA1, AC002398.1, TCF4, CCDC148, RSPH1, RPS4X, RETREG2, CAMK2D, AL691432.2, ATG2B, RNU6-12P, AGAP3, RPS6P12, ENSG00000266304, LERFS, CLIC4, BRF2, ENSG00000257065, CERKL, EFNA3, HIPK3, LETM1P1,
RTN4RL2, GOLM2, AC105271.1, ZNF461, KPNA1, LOC105373346, SRGAP1, KCNC4-DT, ENSG00000253379, CHD9NB, GTF2A1, ENSG00000254635, CYBRD1, DHX36, ENSG00000260899, PPARD, ZFAND3, LINC02608, ANP32B, AC005523.1, ENSG00000251301, ANKRD20A11P, ADORA1, LRFN2, MIR3190,
EIPR1, ENSG00000271880, BTBD19, FABP5P5, NCOA1, RHPN1-AS1, WWTR1, CLUL1, AC092127.1, CYB5A, TEAD1-AS1, ENSG00000215286, ENSG00000230450, RAX2, FBXO21, FMC1-LUC7L2, ENSG00000232455, FOXO3, PI16, ENSG00000273155, IGF2R, AC092667.1, LOC100289230, AATBC, MPP1,
DENND2C, OGG1, PDK1, IFT57, FBXW8, ENSG00000225234, TIMMDC1, RPS5P2, EPHA5, SLC25A32, RPGRIP1L, CDCA7P1, NDUFA9, AC008676.1, AP006287.2, RPL13AP27, TESK1, CSF1, CRACR2A, PPP2R5A, NDST2, PNPLA6, LINC02458, RNU6-884P, PIK3R1,
GID8, SPOCD1, REEP6, PCP4, SPAST, ALKBH3, SRCIN1, MCM4, ENSG00000269680, CD63-AS1, ZNF219, STMN4, ZNF552, PPP4R4, LIMS1, ENSG00000245059, LINC01431, DUSP18, ENSG00000237980, AC015813.4, NTAN1P3, ENSG00000258711, SLIRP, AC025280.2, FGF12-AS3,
MIR4311, VXN, ZBTB33, THUMPD3, ENSG00000257839, SPHK1, FAM222A-AS1, ADCY8, ZNF132, PCBP1-AS1, SDHAP2, AC099681.3, AP4B1, LOC124904411, HSPA1A, LOC100289206, USP47, AC027644.3, PRKCH, SOCS5P3, MAPK7, ENSG00000257155, TMEM191C, CNNM4, EOLA1-DT,
SNORD101, FAM161B, ARPC4, ENSG00000249312, PSMA1, RNF11, GPSM1, ENSG00000236347, HEATR5A-DT, RPSAP65, DCP2, LINC00261, AC091860.2, ENSG00000214853, ENSG00000230570, DOHH, PSAT1, FZD4, TSACC, C10orf55, FARSB, FBP1, TNIP2, SPEN-AS1, ARHGEF39,
FAM157D, PCDHGB6, AL161638.2, TRGV5P, CDKAL1, AKR1E2, SYNPO2L, DPH1, CSNK1A1, MYL6, BTBD16, LINC03052, AARS1, CENPN, BAG5, STING1, SDK2, MATK, ENSG00000275210, AL133499.1, GUSB, PSME2, AL583722.2, NR3C1, LINC02037,
STRN3, ENSG00000276116, RPL17-C18orf32, RNF10, AC009154.1, SRP72P2, ENSG00000272274, H2AC25, MEN1, ENSG00000238018, PLXDC1, ABCG2, SREK1, PCAT7, ENSG00000224418, MIR616, LMX1B, CALR3, FGF5, TUSC2, AC015726.2, RCN3, CSGALNACT1, ING4, ZC3H4,
KLHL9, ENSG00000268400, FAM86EP, ENSG00000257830, MAP1LC3B, UBE2V1P7, PRR19, THAP9, LINC01300, ENSG00000271707, HECTD4, SNTA1, MIR124-3, RNU6-1231P, ADAM23, HNRNPA0, AQR, DNAJC9, ABHD5, CRIPT, RNPC3, SLC16A10, ERO1B, ZNF718, AC005013.1,
RNF4, CCM2, AC103987.2, GDAP1, KRTAP5-3, AC021594.2, YWHAQP5, ZPLD1, GTF2E2, RPL41, CTDP1-DT, ENSG00000124593, SSC4D, TSSC4, TMEM144, CYP8B1, ENSG00000279491, TEFM, KIAA0586, RPL5P24, F8, SLC31A2, EVA1A, LOC124908064, TBC1D15,
SLC4A3, AC009137.1, AC034102.6, DANCR, PHLDA2, LINC02275, RPL7AP82, DNAH2, EDEM1, SNX25, SUPT4H1, KIAA0319L, RPS6KA1, ENSG00000233529, SLC7A7, SEMA4A, ARMCX5-GPRASP2, LAT2, HELZ2, SPMIP8, TFR2, ENSG00000254433, SLCO4C1, LSM1, JKAMP,
CASP8, SETD5, TAF9, ENSG00000223791, AOC4P, PCDHA5, NDUFA8, AC008738.2, ENSG00000273249, MRRF, ELN, ENSG00000274197, KCTD17, AC015712.4, BCL9L, ZNF827, KIF3A, SETBP1, PPP5D1P, SERTAD2, AC008280.3, ARL14, SMOC1, CFAP68, AC239800.2,
GLS, ENSG00000229539, TRIM41, ENSG00000267533, ALG1, ENSG00000233806, TM7SF3, ENSG00000229401, TRIM65, CTPS2, PSMD9, GDNF, MALT1, NEU3, MCM6, ENSG00000278863, CASP4, BEGAIN, AC119427.1, LINC03015, ENSG00000235238, DCAF16, DRAM2, AL021707.1, CCDC146,
LRRC3-DT, MCM3AP, ATXN7L3, CDC20B, N4BP3, CCDC90B, UBAP2, SIX3-AS1, HOOK3, AC005229.4, TNFRSF10B-AS1, ENSG00000258082, HMGN1P5, ZNF81, PDSS2, ENSG00000272969, PLEKHM2, ERCC4, RPL3, AVIL, TTC7A, LINC02507, STX12, ENSG00000272933, SLC8A1,
LIPT2-AS1, AC010425.1, ASXL1, ACOT9, SUSD6, RTP4, TFB2M, C4orf51, LINC00863, PLCXD1, HSPA1L, PISD, CDC50A, HSPA13, CFAP44, LOC105372988, ENSG00000259132, SNORD54, ENSG00000248275, SLC22A11, ENSG00000275944, INSYN1, PRDX1, ENSG00000279322, ALKBH4,
RNU6-1203P, COL6A2, MAFG, TMA16, MS4A5, AC026726.1, MDH1, C2orf42, AL138966.2, TTC9C, PORCN-DT, ZNF609, FAM3B, RPS6KB2, ENSG00000272617, TGOLN2, ENSG00000234283, AC021192.1, THOC7, AC244517.7, GLRX3, AC137936.1, TRIM27, HNF4A, RPL39,
CNTN5, PGAM1P5, PLS3-AS1, GORASP1, DPY19L2, RORC, ENSG00000258503, MIR4435-2HG, LIAS, AP000855.1, ENSG00000280198, VRK2, ENSG00000229970, DPH3, ENSG00000271040, EEF2KMT, ENSG00000230056, DCAF5, FBXO11, N4BP1, ENSG00000257433, ENSG00000247699, MIR5588, ENSG00000259215, APH1B,
LOC105370024, LINC02338, AL135818.2, ENSG00000226856, PCGF2, LOC124902723, SLC34A1, INSRR, HOXC6, ARMCX4, CDKN2A, ENSG00000218198, PTGES, KRT18P3, PCGF5, ENSG00000267477, MRPS30-DT, DDX53, TMEM187, AC087386.1, AL161729.2, STAU1, FCHSD1, HHAT, ENSG00000231503,
EBI3, KHSRP, ZNF747, IRS2, MIR4259, MTF1, GLB1, DBI, LOC101927575, ADCY5, LINC02210, TCF23, TMTC4, SLC38A6, RNF144B, TMEM253, MEIS3P2, ZNF7, CCAR1, GPT, FAM24B, ENSG00000265099, GCN1, XRRA1, BUD13-DT,
MIR218-2, MT-TT, PRR5, AC145124.1, ENSG00000263748, GLIPR2, GOLIM4, AC135048.2, CHCHD10, PRRG1, GJA3, GTF2IRD1P1, ENSG00000257674, AP001267.1, RNU6-1105P, POMP, TMEM167B-DT, SIX4, EN2-DT, RASGRP3, ENSG00000256342, GSTO3P, ELF1, MAP2K1, PTH1R,
ENSG00000226580, SPOP, SHTN1, CHPT1, GPR199P, ENSG00000255439, AC131212.1, OPA3, PTCH1, LPIN1, PHF7, STX19, PPAN, LYVE1, PMS2P4, AP001160.3, SDF2, LOC105370103, CCND3P1, LOC124903931, PGM5P2, NUP205, MRPS17, DOCK10, PPIAP88,
GAA, INPP5E, CEP112, PRC1, STUM, AC012368.1, BRPF3, C1orf174, ARF4, LINC01864, EPC1, WIPI2, CFAP107, ENSG00000255921, LMF1, ENSG00000265257, PPCDC, COMMD3-BMI1, DSCAM, ENSG00000256206, RN7SL692P, GHDC, ENSG00000230477, LIN37, LARS2,
PGBD1, ARHGEF25, GTF2IP4, TTLL1-AS1, ZNF169, SOWAHC, CITED4, ENSG00000282278, TGIF2-RAB5IF, ENSG00000251461, TMEM97P1, AC018755.1, ANKRD18B, AL359711.2, SSU72-AS1, ENSG00000267618, WFDC10A, RHOQ, SIRT4, SLC15A3, MYO1C, ARL5A, SSH1, AC112219.2, MIR3158-2,
ENSG00000233117, DHRS7B, SQLE, AC012506.3, ENSG00000280161, ENSG00000232855, ENSG00000260992, RBMX2, AC079385.2, RPA1, NOTUM, AGPS-DT, SAP30BP, TMEM88, REXO1, CARD8-AS1, ENSG00000272525, SMU1, ENSG00000280734, LINC01823, AC012363.1, TFPI2, RNU7-27P, H6PD, MRFAP1L1,
SERPINA1, ZNF385C, AC245014.3, CTRB2, LAMA4, AC023137.1, C6orf89, USP45, PHF20L1, IST1, GSTCD, COCH, NRXN1-DT, ZBTB7B, ENSG00000276470, GBE1, PRCC, IFT80, ENSG00000268784, BYSL, AUH, SOX3, U91324.1, AK6, NFIA-AS1,
PRR16, NAP1L3, ABHD12, SCAT1, ABHD18, RN7SL521P, FAM219B, TFIP11, HSH2D, H2AC21, CSTF3-DT, RPS10P23, ENSG00000266013, ENSG00000171570, MIR193A, DENND2B, FAAP24, ENSG00000272721, SNORD60, CCNG2, AC104695.4, MAPK8IP3, AL050403.2, MTA3, MARCHF1,
R3HCC1L, POM121C, RIIAD1, CNTN1, RPL38, OLFML3, TCN1, NCK1-DT, PAN2, MIR5188, RNF34, RABGGTA, ENSG00000272273, SNAPC1, SLC24A4, ENSG00000267142, PTOV1, IGSF11, ZNF446, RAPSN, RHOF, ENSG00000254114, PRKAG1, DSCAML1, ZFYVE21,
RTN2, ENSG00000233081, CCDC57, GNA15-DT, KLF6, IL17RC, TMEM238, LOC124901582, NDRG3, AC012508.2, AC008655.2, MLF1-DT, HRCT1, ZFR2, DUSP2, TMBIM4, IGF2BP3, PSMC3, SACK1B, RNY4P10, RNU1-91P, FAM228B, EPHA2, ENSG00000181222, ENSG00000257097,
RNGTT, SGCE, TOMM22, FTSJ3, SRSF3, DNAAF4-CCPG1, EPHA1, ARHGAP6, ENSG00000234685, AC091185.1, TRIM11, EEF1B2, PRKCQ, TMEM154, ALDOC, BEST1, RUVBL2, ENSG00000229386, CFAP161, LRP1B, C2CD5, ELOA, PES1, ZSCAN29, LPO,
AC242426.3, ENSG00000265118, NDUFS8, TRAFD1, TOX3, OTOGL, ENSG00000266149, AL157413.1, MITD1, ZFYVE28, AC061709.2, SNORD43, ENSG00000259655, PRDX6-AS1, RMND1, ENSG00000250770, ENSG00000250202, AL513327.1, USP51, SHANK2-AS1, MRPS21, LOC646012, ARMCX1, SIAE, CNN1,
ZFP36L2, MYO10, GSDME, ZBTB48, GABRB3, IRGM, ENSG00000235785, SLC37A4, SAMD4B, U2SURP-AS1, ACOT7, COQ5, APBA2, ST8SIA6, MBNL2, CPPED1, N4BP2L1, MAP4K5, WFS1, ADAT1, LRRC7, ODF2L, CNOT12, BGLAP, MAFF,
PBX1, PLOD1, LINC02579, C6orf136, WHR1, NOXO1, MIR1915, OTUD1, MTUS2, SPINK13, AL355102.5, ENSG00000227838, SLC16A5, RN7SL556P, G2E3-AS1, LINC01093, SNHG3, AP1S2, KXD1, WRNIP1, DNMT1, ENSG00000268157, ENSG00000224063, SOX10, IAH1,
GNE, MIR22HG, ENSG00000248924, ENSG00000255507, LPCAT1, SP7, PFKM, LOC105375614, NPR3, MARCHF3, SBNO2, AL121970.1, MIR3684, SEC61G-DT, EGR3, TP53TG5, CCPG1, ENSG00000258290, VANGL1, MIR5700, SPEN, NHP2, HMGB1P5, SNRPA1, ENSG00000280717,
MYDGF, C8orf33, MIR365BHG, MRPL45, RN7SL471P, TBC1D20, ENSG00000206828, LINC02902, PTGES3, SNORD58B, UBXN10, ENSG00000256825, TGFA, ENSG00000223349, CHORDC1, INTS10, LINC01252, CENPP, AC080129.1, TCIM, AC091045.1, IFT25, PRRG2, NELFCD, TTK,
HINT2, ABCA11P, FMO3, ENSG00000258658, POM121L3P, TEX50, PLAC8, ENSG00000249738, ARL14EP, CD6, CAPN6, GRAMD1A, FILIP1L, ENSG00000226964, CHIC1, ENSG00000232851, TYMP, ZMAT5, ENSG00000229931, TP53BP2, BET1L, AC007991.3, MANEA-DT, ENSG00000226819, USP10,
NAT9, AC020905.1, SGCA, ENSG00000279841, MRPS33, CDC73, ENSG00000237892, ENSG00000158747, MIR3143, MMP7, AMMECR1L, FLJ33534, P2RY6, CYSTM1, ENSG00000256372, SMIM29, GDF5, CFAP100-DT, GPD2, ENSG00000148362, ESYT2, ENSG00000228328, MRPL30, C1orf94, YME1L1,
ENSG00000236456, PAH, XPO1, AC010973.2, CNR2, ACSL6-AS1, GLRX5P3, ENSG00000255327, SLC61A1, NYAP1, FGF12, ENSG00000257954, GCOM1, ENSG00000226435, PMVK, EEF1G, NAAA, ENSG00000214559, APOA2, BLK, KAT6A, LUC7L3, RNU6-559P, STX18, ENSG00000249085,
RPS15A, DSEL-AS1, KRT73-AS1, RNF212, ENSG00000234535, NDRG4, SNORD93, AC022613.2, AP002433.1, THOC5, ENSG00000240063, SLC6A17, AC133552.5, TTLL3, MYO7B, WSB2, GIT2, ACTN4, ZBTB6, PDXDC2P, ENSG00000124224, CISTR, HCFC1R1, SUB1, SMG7-AS1,
MAPT-IT1, NIP7, TMEM258, LINC02870, SCNN1B, AC020978.4, LINC03002, LINC02609, EXOC6, GPT2, ENSG00000235945, ENSG00000249790, RNF149, ADGRE5, JAML, ENTREP2, ZFYVE9, MMP24, ENSG00000255575, DRD1, LINC01629, UBQLN4, CRIP1, ENSG00000279409, PLA2G15,
RNF152, LRRC23, OR5BH1P, SENP2, TDRD15, SP6, CC2D1B, ELAC2, ATP2C1, MEG3, IGF1R, ENSG00000260281, TYW2, CD101-AS1, ZGLP1, MYC, ABCC6, ENSG00000251604, RPL26, ENSG00000272894, SLC35B1, SERPINB6, SYT5, TRPC4, ENSG00000268758,
PPM1J, ENSG00000246627, WIF1, ENSG00000234502, MIR4799, HYOU1-AS1, SNHG32, ENSG00000217862, AC097372.1, AC021491.1, TECPR1, LOC124901619, PLA2G7, PDE7B, ENSG00000197744, KIAA0040, ENSG00000213783, ENSG00000277502, ELN-AS1, AC074194.1, RHPN1, PNPT1, ENSG00000228737, AP000254.2, PUSL1,
ENSG00000264443, GPN1, MSRB2, RNA5SP499, MICAL3, TNRC18, ZNF8, LRRC61, CKM, ENSG00000279455, FREM1, ASS1P13, RNVU1-22, SLC9A1, COMMD5P1, LINC00426, DYNLT1, NDUFAF8, CENPL, FAM76B, AC022364.1, TCF12, DISC1, NPHP4, PLPP5,
ENSG00000283390, AC092279.1, RHEB, PSCA, HOXA-AS3, TENT5C-DT, WFDC5, NUDT7, PCNX3, PGAM5, VIT, AC109462.1, EEF1A1, SLC5A4-AS1, RNA5SP240, LYPLAL1-DT, LTB4R, FOXO4, LEKR1, CCNYL6, TAF7, ENSG00000277599, ACTG1, ORMDL1, SUMO2,
AC084398.2, HMGB3P22, C9orf163, TRIM36, ISCU, FANCM, WIPF1, AP5S1, GLDC, EPHA6, TTC13, LPP, ENSG00000234262, MIR451B, ZNF778, PHF14, ENSG00000227068, NOL6, ENSG00000259425, MIR7848, EXOC5, VPS16, TMEM183AP2, PSMD5, ENSG00000267640,
LINC02128, SLC39A1, VKORC1, MAPK8IP1, CFAP70, CCL16, MKNK2, MPLKIP, ENSG00000260156, SH3YL1, NSDHL, AL356488.2, DUX4L8, EFCAB5, MRPS31, RNU6-1121P, PSTK, DOCK2, ENSG00000274430, ZC3H18, SLC7A1, RNU1-93P, ALG6, PLEKHA8, NLRP10,
OAZ2, RNF220, ENSG00000220204, IL9R, ZBTB38, PIK3CD, LINC01484, ATXN2L, PRPF39-DT, DIP2C, FAHD1, SUN1, CCDC93, GBX1, ENSG00000275198, LINC01410, PABIR2, SNHG8, AADACP1, AC026471.4, FGF12-AS2, LOC105377603, RAD51-AS1, PID1, MIR5682,
LOC124909376, ZSCAN16, TNFRSF10A, APBB2, ENSG00000229237, ZNF80, NPTX2, ENSG00000203761, L3HYPDH, ZNF211, ENSG00000259279, AC026401.1, GS1-204I12.4, AC068594.1, MIR3929, ENSG00000230555, EME1, CASP3, RNA5SP531, CCDC92, ENSG00000237279, CLMB, SETDB2, RN7SKP91, RAI2,
MRPL43, LPCAT4, ENSG00000213486, Z82244.2, SNHG16, CCNB1IP1, SNHG15, EIF2AK3, CDC42BPA, AC099681.2, TCAIM, MAP2K7, RPL18A, ZNF850-DT, SET, BAG1, LOC105375781, C1orf53, ENSG00000232445, ENSG00000259856, ENSG00000228218, CCDC12, ENSG00000229858, BHLHE40-AS1, TREX1,
ENSG00000228043, SLC2A9, ENSG00000236153, CALB1, BTG1, KIAA1217, SDF2L1, DUSP22, ENSG00000274915, AC012055.1, FHL1, AC008083.3, MYBPH, ZSCAN5A, RAB25, FEZF1-AS1, LOC124903567, MIR5689HG, MEGF6, DNASE2, AF121898.1, GABBR1, AC117383.1, ENSG00000158169, MS4A6E,
AC087239.1, IFI27, DCAF11, ENSG00000261303, AC013762.1, MTX2, USP36, MIR3913-1, CCDC150, YTHDF1, PRH1-PRR4, LRRC78P, EPHB6, POLR2G, ENSG00000227946, KRT8P12, HFE, USP48, UBE2T, CLYBL, PSMA3-AS1, URM1, NSMAF, P3R3URF-PIK3R3, AKR1C1,
DRC5, ENSG00000227508, ENSG00000253120, COX5A, ARL5B, EIF4EBP2, AC068790.3, PICART1, ARID4A, VAMP2, HPS4, SYT2, LINC02963, TMEM268, LAYN, ANAPC15, DHX58, ZC3H6, MT1H, TAFA2, MOB3A, GINS3, ENSG00000245910, VPS13B-DT, LOC124904642,
FOXN4, PET117, BAK1, IL11RA, XDH, ABHD17A, AL035541.1, FKBP9, TEX14, ENSG00000224579, ENSG00000231471, ENSG00000265028, BEST2, ENSG00000232725, BBS9, SUMO3, CFL1, ENSG00000223508, NEMF, NCF4-AS1, TUBB3, HLA-DPB2, MTRFR, PDE8A, ERLIN1,
CRYM, ENSG00000227295, ELP2, ENSG00000260664, FERRY3, SLC35G2, DPY19L3, ENSG00000204183, ITIH4, OIP5, ZNF225, HPF1, TGFB1I1, DUS3L, SLC38A11, PHB2, ENSG00000233246, CHRNA2, SWT1, TARS2, ENSG00000253072, CLMP, ENSG00000256566, CLN8, ENSG00000283000,
TRIM4, ARPIN-AP3S2, ZBTB41, ING3, KLHL6-AS1, ITPR1-DT, H2AX, POLR2F, ADAMTSL4, VWDE, ENSG00000184220, SNORA3A, ENSG00000283635, LRRC37A5P, ENSG00000270504, HMGN2, IL15RA, ENSG00000266824, ENSG00000278708, PHF5A, CHRM1-AS1, ENSG00000267597, CDC25B, NKIRAS2, SLC25A16,
METTL25B, CHAF1B, SERPINA3, LINC02882, SDCBP2, TMEM141, TGM2, DMBX1, AL031432.3, TMEM260, STX16-NPEPL1, ENSG00000270435, PTGER4, SLC30A3, ATP6V1B1-AS1, AL645941.3, RNU6-1, ENSG00000224361, PTCH2, C1orf210, SH2B1, ZNF114, RWDD2A, NDUFA6-DT, SBDSP1,
MIR194-2HG, MBOAT1, AC018521.3, PUS3, TMEM18-DT, ENSG00000185168, LOC105375523, RNVU1-18, PIPOX, SLC17A8, ENSG00000279302, CMIP, ENSG00000180385, NARS1, PELI3, LINC00945, ENSG00000255159, PARG, RNU6-1309P, GABRR1, GPR75-ASB3, ENSG00000255292, ANXA2R-AS1, EIF2S3, ALDH16A1,
MRPL3, SRPRA, ANAPC2, ENSG00000251508, ARL6IP6, LINC01392, ENSG00000279901, EMC6, ENSG00000278499, PODXL, TANC1, MITF, PHYHIP, GPR150, CCNO, KHDRBS3, LINC01260, NOS1AP, TMEM186, OR7E47P, TLE3, DLX1, KDM6A, FRMD6, CEP128,
ENSG00000259060, DPP7, QRFP, ENSG00000258569, RARA, UBL5, TMEM218, TM6SF1, ENSG00000283201, RBM47, CCL3, IL11, CACNG2, RIGI, LINC01730, ENSG00000232196, TASOR2, ACADS, ENSG00000244513, CD109, DNAJB5, TIMM10, ENSG00000268669, DLGAP1, HPCAL1
